Organism: Homo sapiens
Source: Harmonizome dataset HMDB Metabolites of Enzymes
Set type: metabolite
Association: protein-metabolite associations by manual literature curation
Measurement: association by literature curation

Genes (34):
CPT1B, LPL, CPT2, APOC3, LIPE, MGLL, P4HB, LIPG, PNPLA3, PLB1, MOGAT2, CEL, DGAT1, APOB, APOE, PNLIPRP2, PNLIP, MOGAT3, APOA1, APOA5, LIPF, MTTP, SLC27A1, LIPA, CETP,
APOA4, DGAT2, PNLIPRP1, PNPLA4, CES1, MOGAT1, CD36, LIPC, CPT1A

Set: TG(15:0/18:4(6Z,9Z,12Z,15Z)/18:3(6Z,9Z,12Z))
Link: http://www.hmdb.ca/metabolites/HMDB43671
